microRNA set: TNNI3
Species: Homo sapiens
Database: miEAA, miRTarBase mature

microRNAs (1):
hsa-miR-375-3p
